Set: Long Gestation Period MP:0002293
Species: Mus musculus
Database: Enrichr library MGI Mammalian Phenotype Level 4 2024
Set type: genes associated with a phenotype
Resource: http://www.informatics.jax.org/

Genes (10):
AKR1C3, Alppl2, B4galt1, Bmp2, Fshr, Ghr, Inf2, Inhbb, Lpar3, Tiparp
